Organism: Homo sapiens
Source: CellMarker 2.0
Tissue: Ductal tissue
Condition: normal

Marker genes (1):
- KRT19 (keratin 19): experiment (PMID 32222998)

Cell type: Cholangiocyte, Ductal tissue
Cell Ontology: CL:1000488
Papers: Regional Differences in Human Biliary Tissues and Corresponding In Vitro-Derived Organoids. Hepatology (Baltimore, Md.) 2020 (PMID 32222998)
